# TG(24:1(15Z)/22:5(4Z,7Z,10Z,13Z,16Z)/20:4(5Z,8Z,11Z,14Z))

Organism: Homo sapiens
Source: Harmonizome dataset HMDB Metabolites of Enzymes
Set type: metabolite
Association: protein-metabolite associations by manual literature curation
Measurement: association by literature curation

Genes (34):
- PNLIPRP1 (pancreatic lipase related protein 1)
- MGLL (monoglyceride lipase)
- LIPE (lipase E, hormone sensitive type)
- APOA1 (apolipoprotein A1)
- CPT2 (carnitine palmitoyltransferase 2)
- APOE (apolipoprotein E)
- MTTP (microsomal triglyceride transfer protein)
- LPL (lipoprotein lipase)
- CPT1A (carnitine palmitoyltransferase 1A)
- PNPLA3 (patatin like domain 3, 1-acylglycerol-3-phosphate O-acyltransferase)
- MOGAT2 (monoacylglycerol O-acyltransferase 2)
- APOC3 (apolipoprotein C3)
- APOB (apolipoprotein B)
- MOGAT1 (monoacylglycerol O-acyltransferase 1)
- PNLIPRP2 (pancreatic lipase related protein 2 (gene/pseudogene))
- MOGAT3 (monoacylglycerol O-acyltransferase 3)
- APOA5 (apolipoprotein A5)
- PNPLA4 (patatin like domain 4, phospholipase and triacylglycerol lipase)
- CPT1B (carnitine palmitoyltransferase 1B)
- CETP (cholesteryl ester transfer protein)
- LIPG (lipase G, endothelial type)
- LIPC (lipase C, hepatic type)
- PLB1 (phospholipase B1)
- CEL (carboxyl ester lipase)
- APOA4 (apolipoprotein A4)
- CD36 (CD36 molecule (CD36 blood group))
- LIPF (lipase F, gastric type)
- SLC27A1 (solute carrier family 27 member 1)
- DGAT1 (diacylglycerol O-acyltransferase 1)
- PNLIP (pancreatic lipase)
- P4HB (prolyl 4-hydroxylase subunit beta)
- DGAT2 (diacylglycerol O-acyltransferase 2)
- CES1 (carboxylesterase 1)
- LIPA (lipase A, lysosomal acid type)

Link: http://www.hmdb.ca/metabolites/HMDB52274
